# phosphatidylinositol 3-kinase activator activity

Organism: Drosophila melanogaster
Source: Gene Ontology annotations
Aspect: molecular function
Evidence codes: IMP mutant phenotype

Binds to and increases the activity of a phosphatidylinositol 3-kinase (PI3K).

Genes annotated directly (1):
- Miga (Mitoguardin): enables, IMP (has input Uvrag; part of positive regulation of macroautophagy; occurs in cytoplasmic side of mitochondrial outer membrane) PMID:36323251

Identifier: GO:0141038
Parent terms: is a phosphatidylinositol 3-kinase regulator activity
